# respiratory chain complex II (succinate dehydrogenase)

Organism: Danio rerio
Source: Gene Ontology annotations
Aspect: cellular component
Evidence codes: IBA biological aspect of ancestor; IEA electronic annotation; ISS sequence or structural similarity

A part of the respiratory chain, containing the four polypeptide subunits of succinate dehydrogenase, flavin-adenine dinucleotide and iron-sulfur. Catalyzes the oxidation of succinate by ubiquinone. Connects the TCA cycle with the respiratory chain.

Genes annotated directly (5):
- sdha (succinate dehydrogenase complex, subunit A, flavoprotein (Fp)): part of, ISS; IBA
- sdhb (succinate dehydrogenase complex, subunit B, iron sulfur (Ip)): part of, ISS
- sdhc (succinate dehydrogenase complex, subunit C, integral membrane protein): part of, IBA; IEA
- sdhda (succinate dehydrogenase complex, subunit D, integral membrane protein a): part of, ISS; IBA; IEA
- sdhdb (succinate dehydrogenase complex, subunit D, integral membrane protein b): part of, ISS; IBA; IEA

Identifier: GO:0045273
Parent terms: is a membrane protein complex; is a respiratory chain complex; is a oxidoreductase complex
